# TMEM35A

Organism: Homo sapiens
Source: miEAA, miRTarBase mature

microRNAs (3):
- hsa-miR-1244
- hsa-miR-4797-5p
- hsa-miR-8485
